increased basal metabolism
Mus musculus (genes given as human orthologs), Harmonizome dataset MPO Gene-Phenotype Associations

increase in heat production of an organism at the lowest level of cell chemistry in an inactive, awake, and fasting state (Mammalian Phenotype Ontology, MP_0008965)

Link: http://www.informatics.jax.org/searches/Phat.cgi?id=MP:0008965
Set type: phenotype
Association: gene-phenotype associations from phenotyping studies of knockout mice
Measurement: association by various assays depending on phenotype

Genes (18):
- GFRA2 (GDNF family receptor alpha 2)
- HTR2C (5-hydroxytryptamine receptor 2C)
- GDF3 (growth differentiation factor 3)
- KCNA3 (potassium voltage-gated channel subfamily A member 3)
- FTO (FTO alpha-ketoglutarate dependent dioxygenase)
- NCOR1 (nuclear receptor corepressor 1)
- BRD2 (bromodomain containing 2)
- PTPN1 (protein tyrosine phosphatase non-receptor type 1)
- TBC1D1 (TBC1 domain family member 1)
- TGFB1 (transforming growth factor beta 1)
- HIF1AN (hypoxia inducible factor 1 subunit alpha inhibitor)
- MARK2 (microtubule affinity regulating kinase 2)
- VGF (VGF nerve growth factor inducible)
- AKT1 (AKT serine/threonine kinase 1)
- ITPRID2 (ITPR interacting domain containing 2)
- GNAS (GNAS complex locus)
- DLL1 (delta like canonical Notch ligand 1)
- ARRDC3 (arrestin domain containing 3)
